# GO0004623 phospholipase a2 activity

Organism: Rattus norvegicus
Source: miEAA, miRWalk GO mature

microRNAs (1):
rno-miR-338-3p
